# deacylase activity

Organism: Danio rerio
Source: Gene Ontology annotations
Aspect: molecular function
Evidence codes: IBA biological aspect of ancestor

Catalysis of the reaction: R-CO-X + H2O = R-COOH + HX, hydrolysis of an acyl group or groups from a substrate molecule.

Genes annotated directly (1):
- pgap1 (post-GPI attachment to proteins inositol deacylase 1): enables, IBA

Further genes annotated to more specific terms (52):
- aars2 (alanyl-tRNA synthetase 2, mitochondrial (putative))
- aarsd1 (alanyl-tRNA synthetase domain containing 1)
- abcd1 (ATP binding cassette subfamily D member 1)
- acot11a (acyl-CoA thioesterase 11a)
- acot11b (acyl-CoA thioesterase 11b)
- acot13 (acyl-CoA thioesterase 13)
- acot17 (acyl-CoA thioesterase 17)
- acot18 (acyl-CoA thioesterase 18)
- acot20 (acyl-CoA thioesterase 20)
- acot21 (acyl-CoA thioesterase 21)
- acot22 (acyl-CoA thioesterase 22)
- acot7 (acyl-CoA thioesterase 7)
- acot9.1 (acyl-CoA thioesterase 9, tandem duplicate 1)
- acot9.2 (acyl-CoA thioesterase 9, tandem duplicate 2)
- adprs (ADP-ribosylserine hydrolase)
- amdhd2 (amidohydrolase domain containing 2)
- cited1 (Cbp/p300 interacting transactivator with ED-rich tail 1)
- desi2 (desumoylating isopeptidase 2)
- dtd1 (D-aminoacyl-tRNA deacylase 1)
- hdac1 (histone deacetylase 1)
- hdac10 (histone deacetylase 10)
- hdac11 (histone deacetylase 11)
- hdac12 (histone deacetylase 12)
- hdac3 (histone deacetylase 3)
- hdac4 (histone deacetylase 4)
- hdac5 (histone deacetylase 5)
- hdac7a (histone deacetylase 7a)
- hdac7b (histone deacetylase 7b)
- hdac8 (histone deacetylase 8)
- hdac9b (histone deacetylase 9b)
- hibch (3-hydroxyisobutyryl-CoA hydrolase)
- iars1 (isoleucyl-tRNA synthetase 1)
- iars2 (isoleucyl-tRNA synthetase 2, mitochondrial)
- im:6906574 (im:6906574)
- kdm1a (lysine demethylase 1a)
- lars1b (leucyl-tRNA synthetase 1b)
- macrod1 (mono-ADP ribosylhydrolase 1)
- ndst1a (N-deacetylase/N-sulfotransferase (heparan glucosaminyl) 1a)
- ndst1b (N-deacetylase/N-sulfotransferase (heparan glucosaminyl) 1b)
- ndst2a (N-deacetylase/N-sulfotransferase (heparan glucosaminyl) 2a)
- ndst2b (N-deacetylase/N-sulfotransferase (heparan glucosaminyl) 2b)
- ndst3 (N-deacetylase/N-sulfotransferase (heparan glucosaminyl) 3)
- pigl (phosphatidylinositol glycan anchor biosynthesis, class L)
- si:dkey-103i16.6 (si:dkey-103i16.6)
- sirt1 (sirtuin 1)
- sirt2 (sirtuin 2 (silent mating type information regulation 2, homolog) 2 (S. cerevisiae))
- sirt3 (sirtuin 3)
- sirt5 (sirtuin 5)
- sirt7 (sirtuin 7)
- smyd4 (SET and MYND domain containing 4)
- vars1 (valyl-tRNA synthetase 1)
- ydjc (YdjC chitooligosaccharide deacetylase homolog)

Identifier: GO:0160215
Parent terms: is a catalytic activity
Child terms with annotated genes: aminoacyl-tRNA deacylase activity (7); acyl-CoA hydrolase activity (14); deacetylase activity (30); NAD-dependent protein lysine deacylase activity (7); protein lysine delactylase activity (1)
